Organism: Mus musculus
Source: Gene Ontology annotations
Aspect: molecular function
Further genes annotated only to more specific terms: 1053
Evidence codes: EXP inferred from experiment; IBA biological aspect of ancestor; IDA direct assay; IEA electronic annotation; IMP mutant phenotype; IPI physical interaction; ISO sequence orthology; ISS sequence or structural similarity; NAS non-traceable author statement; TAS traceable author statement

Genes annotated directly (64):
- Polk (polymerase (DNA directed), kappa): enables, EXP PMID:22700975
- Myh14 (myosin, heavy polypeptide 14): enables, EXP PMID:19959848
- Sgk3 (serum/glucocorticoid regulated kinase 3): enables, EXP PMID:15126499
- Vps11 (VPS11, CORVET/HOPS core subunit): contributes to, ISO
- Gpr108 (G protein-coupled receptor 108): enables, IMP (directly positively regulates ubiquitin protein ligase activity) PMID:37330913
- Dlg1 (discs large MAGUK scaffold protein 1): enables, IMP (occurs in T cell) PMID:15699074
- Map2k2 (mitogen-activated protein kinase kinase 2): enables, IDA PMID:20179103
- Pdhx (pyruvate dehydrogenase complex, component X): enables, ISO PMID:14638692
- Cav1 (caveolin 1, caveolae protein): enables, IDA PMID:25017399; IBA
- Telo2 (telomere maintenance 2): enables, IMP PMID:20864032
- Mrtfa (myocardin related transcription factor A): enables, EXP PMID:19008859
- Sh3kbp1 (SH3-domain kinase binding protein 1): enables, ISO (part of ubiquitin-dependent endocytosis; has input Sh3gl2; has input Cbl) PMID:11894095
- Hcn2 (hyperpolarization-activated, cyclic nucleotide-gated K+ 2): enables, ISO; IEA
- Aimp2 (aminoacyl tRNA synthetase complex-interacting multifunctional protein 2): enables, IMP PMID:12060739
- Snap91 (synaptosomal-associated protein 91): enables, EXP PMID:20875424; IEA
- Disc1 (disrupted in schizophrenia 1): enables, IDA PMID:18983980; IBA
- Capn3 (calpain 3): enables, IMP PMID:18676612
- Bloc1s6 (biogenesis of lysosomal organelles complex-1, subunit 6, pallidin): enables, IDA PMID:19116644; IBA
- Akap5 (A kinase anchor protein 5): enables, IDA (has input Gria1) PMID:11943807; IBA; ISO
- Cav2 (caveolin 2): enables, IDA PMID:12091389; IBA
- Ppp1r3c (protein phosphatase 1, regulatory subunit 3C): enables, IMP PMID:12727934; IDA (part of glycogen biosynthetic process; occurs in cytosol) PMID:9045612
- Crebbp (CREB binding protein): enables, EXP PMID:11823864; EXP PMID:20616042; EXP PMID:23373423
- Hspg2 (perlecan (heparan sulfate proteoglycan 2)): enables, TAS PMID:15159418
- Cdh1 (cadherin 1): enables, EXP PMID:11121423; IDA PMID:11121423
- Scimp: enables, IMP PMID:28098138; IBA
- Bmyc (brain expressed myelocytomatosis oncogene): enables, EXP PMID:16893186
- Letmd1 (LETM1 domain containing 1): enables, IDA (occurs in brown adipocyte; occurs in nucleus; positively regulates chromatin remodeling) PMID:34910916
- Bcl2 (B cell leukemia/lymphoma 2): enables, IDA (part of negative regulation of autophagy; occurs in hepatocyte; occurs in cytoplasm; has input Becn1; directly negatively regulates protein-macromolecule adaptor activity) PMID:36812915; ISO
- Vps18 (VPS18 CORVET/HOPS core subunit): contributes to, IEA; ISO
- Zmynd10 (zinc finger, MYND domain containing 10): enables, IMP (has input Dnah5) PMID:29916806
- Vps39 (VPS39 HOPS complex subunit): contributes to, ISO | enables, IEA; ISO
- Rev1 (REV1, DNA directed polymerase): enables, IBA; IEA
- Tnrc6a (trinucleotide repeat containing 6a): enables, ISS PMID:15494374
- Lamtor2: contributes to, ISS; IEA; ISO | enables, IEA
- Paqr4 (progestin and adipoQ receptor family member IV): enables, IDA PMID:38961186; IEA; ISO
- Lamtor5: contributes to, ISS; ISO
- Cyren (cell cycle regulator of NHEJ): enables, EXP (has input Xrcc6; has input Mre11a; has input Atm; has input Prkdc) PMID:30017584; IBA
- Piwil4 (piwi-like RNA-mediated gene silencing 4): enables, IDA (has input Mettl3; has input RNAcentral:URS00000235C7_10090) PMID:33020597
- Afap1 (actin filament associated protein 1): enables, IDA PMID:25043309
- Cideb (cell death-inducing DNA fragmentation factor, alpha subunit-like effector B): enables, IDA (part of COPII-coated vesicle cargo loading; has input SREBP-SCAP complex) PMID:30858281
- Akap9 (A kinase anchor protein 9): enables, IEA; ISS; IBA; ISO
- Vps33a (VPS33A CORVET/HOPS core subunit): contributes to, IEA; ISO
- Nmi (N-myc (and STAT) interactor): enables, IEA; ISO PMID:9989503
- Cacybp (calcyclin binding protein): enables, EXP (has input Siah1a) PMID:15996101; IBA
- Alyref (Aly/REF export factor): enables, EXP PMID:12809490
- Glipr1l1 (GLI pathogenesis-related 1 like 1): enables, IDA (part of fusion of sperm to egg plasma membrane involved in single fertilization; part of protein localization involved in acrosome reaction; occurs in outer acrosomal membrane; directly positively regulates receptor ligand activity) PMID:31672133; IBA
- Pde4dip (phosphodiesterase 4D interacting protein (myomegalin)): enables, ISS; IBA; ISO
- Egflam (EGF-like, fibronectin type III and laminin G domains): enables, IMP (has input Dag1; has input Gpr179) PMID:30282023
- Prnp (prion protein): enables, IPI with UniProtKB:P37840 PMID:28945221; EXP PMID:29791485; IEA; ISO
- Sppl2c (signal peptide peptidase 2C): enables, IDA PMID:35960805
- Sash1 (SAM and SH3 domain containing 1): enables, ISO PMID:23776175
- Lamtor4: contributes to, ISS; ISO
- Ecpas: enables, IEA; IBA
- Chchd3 (coiled-coil-helix-coiled-coil-helix domain containing 3): enables, IMP PMID:21081504
- Lamtor1: contributes to, ISS; IBA; IEA; ISO
- Septin2 (septin 2): enables, TAS PMID:16371649; IBA
- Kiss1r (KISS1 receptor): enables, IDA (has input Src; has input Dusp18) PMID:38346942
- Paxx (non-homologous end joining factor): enables, ISS; IBA; IEA; ISO
- Cav3 (caveolin 3): enables, IBA; ISO; IEA
- Grb2 (growth factor receptor bound protein 2): enables, ISO (has input Cbl; has input Egfr; directly positively regulates protein tyrosine kinase activity) PMID:11823423
- Vps41 (VPS41 HOPS complex subunit): contributes to, IEA; ISO
- Mlph (melanophilin): enables, EXP PMID:17513864; IDA PMID:17513864; IBA
- Vps16 (VSP16 CORVET/HOPS core subunit): contributes to, ISO
- Lamtor3: contributes to, ISS; IBA; IEA; ISO

Genes annotated directly: enables, ISO (66):
- Map2k4 (mitogen-activated protein kinase kinase 4)
- Rbx1 (ring-box 1)
- Bag6 (BCL2-associated athanogene 6)
- Mbd2 (methyl-CpG binding domain protein 2)
- Colq (collagen like tail subunit of asymmetric acetylcholinesterase)
- H2az2 (H2A.Z histone variant 2)
- Ager (advanced glycosylation end product-specific receptor)
- Fnta (farnesyltransferase, CAAX box, alpha)
- Hdac4 (histone deacetylase 4)
- Col4a2 (collagen, type IV, alpha 2)
- Nlrp3 (NLR family, pyrin domain containing 3)
- Dync1li1 (dynein cytoplasmic 1 light intermediate chain 1)
- Ube2z (ubiquitin-conjugating enzyme E2Z)
- Tgfbr2 (transforming growth factor, beta receptor II)
- Jag1 (jagged 1)
- Kir3dl2 (killer cell immunoglobulin-like receptor, three domains, long cytoplasmic tail, 2)
- Acp3 (acid phosphatase 3)
- Grb14 (growth factor receptor bound protein 14)
- Nfatc2 (nuclear factor of activated T cells, cytoplasmic, calcineurin dependent 2)
- Vamp2 (vesicle-associated membrane protein 2)
- Mavs (mitochondrial antiviral signaling protein)
- Tirap
- Psmd4 (proteasome (prosome, macropain) 26S subunit, non-ATPase, 4)
- Insm1 (insulinoma-associated 1)
- Vcl (vinculin)
- Nlrp4f (NLR family, pyrin domain containing 4F)
- Vhl (von Hippel-Lindau tumor suppressor)
- Sod3 (superoxide dismutase 3, extracellular)
- Ppp1r15a (protein phosphatase 1, regulatory subunit 15A)
- Dctn1 (dynactin 1)
- Gphn (gephyrin)
- Homer1 (homer scaffolding protein 1)
- Nlrp4e (NLR family, pyrin domain containing 4E)
- Ifi27 (interferon, alpha-inducible protein 27)
- Nlrp4c (NLR family, pyrin domain containing 4C)
- Itga2b (integrin alpha 2b)
- Akap1 (A kinase anchor protein 1)
- Prdx4 (peroxiredoxin 4)
- Col4a4 (collagen, type IV, alpha 4)
- Rb1 (RB transcriptional corepressor 1)
- Tcap (titin-cap)
- Nlrp4a (NLR family, pyrin domain containing 4A)
- Tank (TRAF family member-associated Nf-kappa B activator)
- Fem1al (fem-1 homolog A like)
- Midn (midnolin)
- Trex2 (three prime repair exonuclease 2)
- E2f1 (E2F transcription factor 1)
- Snca (synuclein, alpha)
- Sp1 (trans-acting transcription factor 1)
- Mical3 (microtubule associated monooxygenase, calponin and LIM domain containing 3)
- Dhfr (dihydrofolate reductase)
- Ldlr (low density lipoprotein receptor)
- Mllt3 (myeloid/lymphoid or mixed-lineage leukemia; translocated to, 3)
- Kir3dl1 (killer cell immunoglobulin-like receptor, three domains, long cytoplasmic tail, 1)
- Mecp2 (methyl CpG binding protein 2)
- Ticam2
- Akap6 (A kinase anchor protein 6)
- Vim (vimentin)
- Nlrp4b (NLR family, pyrin domain containing 4B)
- Cdkn1b (cyclin dependent kinase inhibitor 1B)
- Ltbp1 (latent transforming growth factor beta binding protein 1)
- Fem1a (fem 1 homolog a)
- Hmga1 (high mobility group AT-hook 1)
- Nkd2 (naked cuticle 2)
- Stxbp1 (syntaxin binding protein 1)
- Ncbp1 (nuclear cap binding protein subunit 1)

Genes annotated directly: enables, IBA (51):
- Septin4 (septin 4)
- Apbb2 (amyloid beta precursor protein binding family B member 2)
- Septin8 (septin 8)
- Rb1cc1 (RB1-inducible coiled-coil 1)
- Anapc1 (anaphase promoting complex subunit 1)
- Axin2 (axin 2)
- Drp2 (dystrophin related protein 2)
- Arrdc3 (arrestin domain containing 3)
- Clec18a (C-type lectin domain family 18, member A)
- Dlgap1 (DLG associated protein 1)
- Pi15 (peptidase inhibitor 15)
- Arrdc5 (arrestin domain containing 5)
- Glipr1l2 (GLI pathogenesis-related 1 like 2)
- Pi16 (peptidase inhibitor 16)
- Crispld1 (cysteine-rich secretory protein LCCL domain containing 1)
- Septin3 (septin 3)
- Dtna (dystrobrevin alpha)
- Stra6 (stimulated by retinoic acid gene 6)
- Dtnb (dystrobrevin, beta)
- Dlgap4 (DLG associated protein 4)
- Arrdc2 (arrestin domain containing 2)
- Txnip (thioredoxin interacting protein)
- Sgtb (small glutamine-rich tetratricopeptide repeat (TPR)-containing, beta)
- Deup1 (deuterosome assembly protein 1)
- Sgta (small glutamine-rich tetratricopeptide repeat (TPR)-containing, alpha)
- Crisp4 (cysteine-rich secretory protein 4)
- Dytn (dystrotelin)
- Stra6l (STRA6-like)
- Crispld2 (cysteine-rich secretory protein LCCL domain containing 2)
- Septin1 (septin 1)
- Crisp3 (cysteine-rich secretory protein 3)
- Utrn (utrophin)
- R3hdml (R3H domain containing-like)
- Myrip (myosin VIIA and Rab interacting protein)
- Septin9 (septin 9)
- Septin6 (septin 6)
- Septin14 (septin 14)
- Crisp1 (cysteine-rich secretory protein 1)
- Dlgap2 (DLG associated protein 2)
- Glipr1 (GLI pathogenesis related 1)
- Sem1 (SEM1, 26S proteasome complex subunit)
- Septin10 (septin 10)
- Septin12 (septin 12)
- Septin11 (septin 11)
- Glipr2 (GLI pathogenesis-related 2)
- Crisp2 (cysteine-rich secretory protein 2)
- Glipr1l3 (GLI pathogenesis-related 1 like 3)
- Septin7 (septin 7)
- Dmd (dystrophin, muscular dystrophy)
- Apbb3 (amyloid beta precursor protein binding family B member 3)
- Septin5 (septin 5)

Genes annotated directly: enables, IEA (5):
- Lyrm4 (LYR motif containing 4)
- Nubp1 (nucleotide binding protein 1)
- Sav1 (salvador family WW domain containing 1)
- Pcnt (pericentrin (kendrin))
- Tradd (TNFRSF1A-associated via death domain)

Genes annotated directly: enables, IEA; ISO (42):
- Aldob (aldolase B, fructose-bisphosphate)
- Ar (androgen receptor)
- Arrb2 (arrestin, beta 2)
- Becn1 (beclin 1, autophagy related)
- Dhx16 (DEAH-box helicase 16)
- Eef1a1 (eukaryotic translation elongation factor 1 alpha 1)
- Emilin1 (elastin microfibril interfacer 1)
- Gigyf2 (GRB10 interacting GYF protein 2)
- Ippk (inositol 1,3,4,5,6-pentakisphosphate 2-kinase)
- Iqgap1 (IQ motif containing GTPase activating protein 1)
- Irak2 (interleukin-1 receptor-associated kinase 2)
- Iscu (iron-sulfur cluster assembly enzyme)
- Itsn1 (intersectin 1 (SH3 domain protein 1A))
- Lox (lysyl oxidase)
- Mapkap1 (mitogen-activated protein kinase associated protein 1)
- Mtmr3 (myotubularin related protein 3)
- Myd88 (myeloid differentiation primary response gene 88)
- Nherf1 (NHERF family PDZ scaffold protein 1)
- Nherf2 (NHERF family PDZ scaffold protein 2)
- Npm1 (nucleophosmin 1)
- Ofd1 (OFD1, centriole and centriolar satellite protein)
- Pglyrp1 (peptidoglycan recognition protein 1)
- Pkp2 (plakophilin 2)
- Plcb3 (phospholipase C, beta 3)
- Pml (promyelocytic leukemia)
- Ppp1r15b (protein phosphatase 1, regulatory subunit 15B)
- Psen1 (presenilin 1)
- Psmg3 (proteasome (prosome, macropain) assembly chaperone 3)
- Ptpn11 (protein tyrosine phosphatase, non-receptor type 11)
- Rictor (RPTOR independent companion of MTOR, complex 2)
- Sars1 (seryl-tRNA synthetase 1)
- Smarcd1 (SWI/SNF related BAF chromatin remodeling complex subunit D1)
- Tab1 (TGF-beta activated kinase 1/MAP3K7 binding protein 1)
- Tab2 (TGF-beta activated kinase 1/MAP3K7 binding protein 2)
- Tab3 (TGF-beta activated kinase 1/MAP3K7 binding protein 3)
- Tapbp (TAP binding protein)
- Ticam1
- Tollip (toll interacting protein)
- Tpx2 (TPX2, microtubule-associated)
- Trim14 (tripartite motif-containing 14)
- Tyrobp (TYRO protein tyrosine kinase binding protein)
- Usp18 (ubiquitin specific peptidase 18)

Genes annotated directly: enables, IBA; ISO (10):
- Apbb1 (amyloid beta precursor protein binding family B member 1)
- Cep63 (centrosomal protein 63)
- Dlgap3 (DLG associated protein 3)
- Draxin (dorsal inhibitory axon guidance protein)
- Ecsit (ECSIT signalling integrator)
- Fis1 (fission, mitochondrial 1)
- Ifi27l2a (interferon, alpha-inducible protein 27 like 2A)
- Ifi27l2b (interferon, alpha-inducible protein 27 like 2B)
- Pcm1 (pericentriolar material 1)
- Traf3ip3 (TRAF3 interacting protein 3)

Genes annotated directly: enables, IBA; IEA; ISO (9):
Psmg2 Arrb1 Psmg1 Wwc2 Cnot1 Axin1 Pclaf Nelfa Wwc1

Genes annotated directly: enables, ISS; IEA; ISO (8):
- Dzip1 (DAZ interacting protein 1)
- Gcn1 (GCN1 activator of EIF2AK4)
- Mtmr4 (myotubularin related protein 4)
- Otud4 (OTU domain containing 4)
- Rab11fip3 (RAB11 family interacting protein 3 (class II))
- Rragc (Ras-related GTP binding C)
- Rragd (Ras-related GTP binding D)
- Tbc1d31 (TBC1 domain family, member 31)

Genes annotated directly: enables, ISS; ISO (5):
- Akap13 (A kinase anchor protein 13)
- Bbln (bublin coiled coil protein)
- Klhl17 (kelch-like 17)
- Mpp7 (membrane protein, palmitoylated 7 (MAGUK p55 subfamily member 7))
- Rbpms (RNA binding protein gene with multiple splicing)

Complexes and other annotated entities (1):
- Ragulator complex: enables, NAS PMID:20381137

GO term: molecular adaptor activity
The binding activity of a molecule that brings together two or more molecules through a selective, non-covalent, often stoichiometric interaction, permitting those molecules to function in a coordinated way.
Identifier: GO:0060090
Synonyms: binding, bridging
Parent terms: is a molecular_function
Child terms with annotated genes: triplet codon-amino acid adaptor activity (25); protein-macromolecule adaptor activity (1069); DNA-DNA tethering activity (7); membrane-membrane adaptor activity (22)
